Ductal cell, Pancreas, Chronic pancreatitis
Homo sapiens, CellMarker 2.0

Cell Ontology: CL:0002079
Papers: A Transcriptionally Distinct Subpopulation of Healthy Acinar Cells Exhibit Features of Pancreatic Progenitors and PDAC. Cancer research 2021 (PMID 34049974)
Tissue: Pancreas
Condition: Chronic pancreatitis

Marker genes (4):
- MMP7 (matrix metallopeptidase 7): experiment (PMID 34049974)
- AMBP (alpha-1-microglobulin/bikunin precursor): experiment (PMID 34049974)
- ANXA4 (annexin A4): experiment (PMID 34049974)
- CFTR (CF transmembrane conductance regulator): experiment (PMID 34049974)
